# GOBP_PROTEIN_INSERTION_INTO_MITOCHONDRIAL_MEMBRANE

Organism: Homo sapiens
Source: MSigDB 2026.2.Hs, GO biological process

protein insertion into mitochondrial membrane

Members (19):
- TOMM70 (translocase of outer mitochondrial membrane 70)
- BCS1L (BCS1 ubiquinol-cytochrome c reductase complex chaperone)
- MAIP1 (matrix AAA peptidase interacting protein 1)
- MTX2 (metaxin 2)
- OXA1L (OXA1L mitochondrial inner membrane insertase)
- TOMM22 (translocase of outer mitochondrial membrane 22)
- TOMM7 (translocase of outer mitochondrial membrane 7)
- MTX1 (metaxin 1)
- MTCH1 (mitochondrial carrier 1)
- MOAP1 (modulator of apoptosis 1)
- TOMM20 (translocase of outer mitochondrial membrane 20)
- COX18 (cytochrome c oxidase assembly factor COX18)
- MTX3 (metaxin 3)
- SAMM50 (SAMM50 sorting and assembly machinery component)
- TOMM6 (translocase of outer mitochondrial membrane 6)
- TOMM5 (translocase of outer mitochondrial membrane 5)
- MTCH2 (mitochondrial carrier 2)
- TMEM126A (transmembrane protein 126A)
- TOMM40 (translocase of outer mitochondrial membrane 40)

Exact source: GO:0051204
